GO term: establishment of protein-containing complex localization to telomere
Species: Gallus gallus
Database: Gene Ontology annotations
Description: The directed movement of a protein-containing macromolecular complex to a specific location in the telomeric region of a chromosome.
Identifier: GO:0097695
Synonyms: establishment of macromolecular complex localisation to telomere
Parent terms: is a establishment of localization; part of macromolecule localization
Aspect: biological process
Evidence codes: IEA electronic annotation

Genes annotated directly (1):
- ATM (ATM serine/threonine kinase): involved in, IEA
